adaptive thermogenesis
Canis lupus familiaris, Gene Ontology annotations

The regulated production of heat in response to short term environmental changes, such as stress, diet or reduced temperature.

Identifier: GO:1990845
Parent terms: is a temperature homeostasis
Child terms with annotated genes: diet induced thermogenesis (4); futile creatine cycle (1)
Aspect: biological process
Evidence codes: IBA biological aspect of ancestor; IEA electronic annotation; ISS sequence or structural similarity

Genes annotated directly (4):
- PM20D1 (peptidase M20 domain containing 1): involved in, IBA; IEA
- UCP1 (uncoupling protein 1): involved in, IEA; ISS; IBA
- UCP2 (uncoupling protein 2): involved in, IBA
- UCP3 (uncoupling protein 3): involved in, IBA

Genes annotated directly: involved in, IEA (4):
MIMS1, SLC25A4, SORL1, ZBTB7B

Further genes annotated to more specific terms (4):
ALPL, APPL2, SCT, TRPV4
